# malic enzyme activity

Organism: Mus musculus
Source: Gene Ontology annotations
Aspect: molecular function
Evidence codes: IEA electronic annotation; ISO sequence orthology; ISS sequence or structural similarity

Catalysis of the oxidative decarboxylation of malate with the concomitant production of pyruvate.

Genes annotated directly (3):
- Me1 (malic enzyme 1, NADP(+)-dependent, cytosolic): enables, IEA; ISS; ISO; ISS PMID:8187880
- Me2 (malic enzyme 2, NAD(+)-dependent, mitochondrial): enables, IEA; ISO
- Me3 (malic enzyme 3, NADP(+)-dependent, mitochondrial): enables, IEA; ISS; ISO

Identifier: GO:0004470
Parent terms: is a malate dehydrogenase activity
Child terms with annotated genes: malate dehydrogenase (decarboxylating) (NAD+) activity (1); malate dehydrogenase (decarboxylating) (NADP+) activity (3)
